# Submucous cleft of hard palate

Organism: Homo sapiens
Source: DisGeNET, all sources
Class: Congenital Abnormality

Score 0.3 or more (2):
UBB GRHL3

Score 0.1 to 0.3 (52):
- BRAF (B-Raf proto-oncogene, serine/threonine kinase)
- CDC6 (cell division cycle 6)
- CDH11 (cadherin 11)
- COL4A1 (collagen type IV alpha 1 chain)
- DAG1 (dystroglycan 1)
- DHCR24 (24-dehydrocholesterol reductase)
- FKTN (fukutin)
- HYAL1 (hyaluronidase 1)
- KRAS (KRas proto-oncogene, GTPase)
- LIG4 (DNA ligase 4)
- LMNA (lamin A/C)
- SMAD4 (SMAD family member 4)
- ORC1 (origin recognition complex subunit 1)
- ORC4 (origin recognition complex subunit 4)
- MAP2K1 (mitogen-activated protein kinase kinase 1)
- MAP2K2 (mitogen-activated protein kinase kinase 2)
- SIX3 (SIX homeobox 3)
- CDC45 (cell division cycle 45)
- TP63 (tumor protein p63)
- LARGE1 (LARGE xylosyl- and glucuronyltransferase 1)
- PTDSS1 (phosphatidylserine synthase 1)
- ZEB2 (zinc finger E-box binding homeobox 2)
- ZMPSTE24 (zinc metallopeptidase STE24)
- RXYLT1 (ribitol xylosyltransferase 1)
- POMT1 (protein O-mannosyltransferase 1)
- SRCAP (Snf2 related CREBBP activator protein)
- B4GAT1 (beta-1,4-glucuronyltransferase 1)
- SMCHD1 (structural maintenance of chromosomes flexible hinge domain containing 1)
- HAAO (3-hydroxyanthranilate 3,4-dioxygenase)
- KAT6B (lysine acetyltransferase 6B)
- ORC6 (origin recognition complex subunit 6)
- TCTN3 (tectonic family member 3)
- PHGDH (phosphoglycerate dehydrogenase)
- AHDC1 (AT-hook DNA binding motif containing 1)
- POMT2 (protein O-mannosyltransferase 2)
- PSAT1 (phosphoserine aminotransferase 1)
- GMNN (geminin DNA replication inhibitor)
- BCOR (BCL6 corepressor)
- NSUN2 (NOP2/Sun RNA methyltransferase 2)
- POMGNT1 (protein O-linked mannose N-acetylglucosaminyltransferase 1 (beta 1,2-))
- PIEZO2 (piezo type mechanosensitive ion channel component 2)
- FKRP (fukutin related protein)
- CDT1 (chromatin licensing and DNA replication factor 1)
- POMK (protein O-mannose kinase)
- POMGNT2 (protein O-linked mannose N-acetylglucosaminyltransferase 2 (beta 1,4-))
- FOXP2 (forkhead box P2)
- AMER1 (APC membrane recruitment protein 1)
- B3GALNT2 (beta-1,3-N-acetylgalactosaminyltransferase 2)
- HYLS1 (HYLS1 centriolar and ciliogenesis associated)
- KIF7 (kinesin family member 7)
- CRPPA (CDP-L-ribitol pyrophosphorylase A)
- RNU4ATAC (RNA, U4atac small nuclear)

Score below 0.1, mostly text-mined (1):
- HYAL2 (hyaluronidase 2)

UMLS: C0432103
